# hsa-miR-4446-3p

Organism: Homo sapiens
Source: DIANA-TarBase v9

Targets supported by HITS-CLIP (1541):
LDHD, AP1B1, KLHL22, KAT2A, MAPRE3, EHHADH, TACC2, THOC2, STAG1, RNF14, SNX7, PTH1R, PLCB3, SEMA4C, RAP1A, RPL13, GORASP2, REC8, LGALS3, ACOT9, RANBP9, SOCS4, GFRA1, PRMT5, APBB2,
KIF13B, SLC24A1, NAP1L4, SLC52A2, FOXK2, NDRG1, WARS1, FAM120C, ZBTB4, CD63, NOTCH2, ASH1L, UBE3A, DIP2A, MYCBP2, DLGAP2, WDR35, SH3BP4, RPS6KA6, ARCN1, HMOX2, MPPE1, INTS6, DNAJA4, ZDHHC23,
PARK7, DENND4B, COQ3, GRID1, IGSF21, SHANK1, MAP2K4, TBL1X, RELCH, DNER, FTSJ3, FAM168A, ENSG00000286165, MEF2D, USP25, ANKHD1-EIF4EBP3, SLC24A2, KMT2D, ZFYVE26, MCM6, PRICKLE2, USP5, ATP2B4, CNNM4, HIPK2,
NOP9, ZNF280D, EIF4ENIF1, TRIM32, TSLIG2, MAGED1, ACP3, DSP, UFD1, EP400, TAF4, SECISBP2L, ENSG00000250349, MAT2B, NFE2L1, XPO5, SON, KAT6A, MPDZ, PPP2R3A, RABGAP1L, EEFSEC, IVD, BTBD1, NOC2L,
APOLD1, CACNB4, ANK2, SCG3, SLC25A46, NKTR, IPO7, UBE2H, HNRNPF, NCDN, TYRO3, HAPLN2, TRAPPC11, AP1G2, LUC7L2, UBR4, PPP1CB, CCSER1, TLN1, ARMC8, PLEKHA6, PITPNM2, IFT140, RPRD1A, ALG12,
GRSF1, USP14, CARD19, SMCR8, AHCYL2, PYGL, MYH14, THSD7A, ARPC5L, ZNF503, RNASEL, KCNN2, ING1, SEL1L, TCF12, CCAR1, TET3, GEMIN4, BRWD1, PSMA4, CAB39, CADPS, SEMA7A, BCL2L1, ENSG00000255835,
GTF3C2, MRTFB, MAPRE1, FNBP1, MLLT10, NPC1, SP1, ELMOD1, KRT18, TNS3, PIGP, ZMYM2, CDV3, GUF1, DDB1, NFIB, USP34, LIN7C, ATN1, EMC10, RARA, SLC7A5, POLR2C, NRP1, EMP2,
NT5C1A, RUFY3, DISP1, NDUFS5, FBRSL1, DCLK1, POMK, JAG1, LARGE1, NDC1, PEX14, MSI1, LRRC7, ATXN1L, WDFY3, PKIA, FRS2, RGMA, RAB11B, CSGALNACT1, EPRS1, PSMD6, JDP2, VAPA, EIF2AK4,
EIF3L, PSMD1, CCN3, SPTLC2, STX3, RNF31, TASOR, CLVS2, KMT2B, SYT7, VSIG10, ETNK1, ACADVL, FAM120A, NDUFB4, USP10, DOCK5, PLD5, ANGEL1, USP32, PIGO, ELP1, KIFAP3, GGA2, SOBP,
SNX30, C1QB, ADAMTS1, PPM1L, SYT5, CPLX2, CLCN3, SLC2A1, PCDH1, PRMT3, UFL1, SPIN1, EIF2S3B, MIDEAS, COG4, POLR1F, ESRP2, MGA, FAM91A1, MED28, CASC3, SRPK2, NCKAP1, CARMIL2, UBE3C,
PPP1R26, RPS6KA3, KMT5B, CEP350, IRS2, RTN1, PATL1, ST14, PKD2, RHOBTB3, ZKSCAN4, OGT, GLIS3, MT-CYB, PIK3R4, CLSTN2, SH3GL3, SMURF2, CHERP, ATP2C1, ENSG00000262660, ENSG00000249319, CNOT4, TRIO, ECT2,
TANC2, UBAP2, QSOX2, DUSP5, FARP2, EDC4, GDI1, GRHL1, VPS13C, DUSP26, UTRN, BAG3, ILF3, LRRN3, TRIM9, PPP1R15B, PARD3, PHF20, MED29, UNC5A, TAF6, WDR73, TRAPPC10, CALU, FBXO41,
ATG2A, NPNT, SPTBN2, CLPB, KHSRP, ENO2, WFS1, TIAL1, EZR, MAP7D2, ATF1, STAT1, HTT, TSC22D2, SHROOM2, UBAP2L, SNX16, ANKRD27, LEMD3, THADA, INO80B-WBP1, SH2B1, ARHGAP29, LRSAM1, STRAP,
EDEM3, CLN3, SERINC5, GLRX3, MXRA7, ELOVL6, CNEP1R1, WDR26, EVL, HSD17B11, ADAM22, RNF44, PCNX2, CHCHD2, SCARF1, NFASC, SCAPER, CSNK2A1, USP24, SPATS2L, ANKRD10, VSIR, ANGPTL4, SUGT1, KIF3C,
NR3C2, PNISR, ERMARD, MT1G, DMWD, SMIM15, SHC1, LSM6, CAND2, CASK, FNDC3A, MFGE8, LRFN4, DDHD1, SIAH1, NACC1, MCM8, SETD2, CSF1R, ENSG00000257767, SMG6, TTI1, ATAD2, COPA, PLCG1,
SYNE2, XPOT, PTK7, SLC71A1, LMBR1, ETS2, CNTNAP4, EPC2, EIF5, EIF4E3, HIVEP1, SUGP2, SEC24C, TFAP2C, OCLN, TMEM185A, CSNK2A2, CIZ1, DMXL2, WNT7A, XPO7, PATJ, TPM4, LARP6, KLHL15,
E2F8, CYFIP1, RPL36A-HNRNPH2, CPNE8, HADHA, DNAJC13, APLN, EXOC3, JAKMIP1, DPYSL3, TUBGCP5, CHD5, STX6, DAAM1, CCSAP, ATF7IP, MAT2A, WDR70, SDCBP, REXO1, KIF1B, LAMB2, MARCHF9, NEK4, FMN1,
HUWE1, PITPNA, C6orf132, CPEB4, OSBP, MED13, HOMER1, ENSG00000256500, NUCKS1, RBBP7, INAFM2, CD276, TFIP11, BCAS4, SMAD1, HAUS2, GABRA1, SPIRE1, JMY, MAGI3, TCERG1, FUS, LARP1, LRPPRC, RPS19,
FGFR1OP2, DNAJC17, ATP8A2, SDC4, ENSG00000285253, TUBG2, NR3C1, NOTCH4, ST8SIA5, TTC7B, ZNF496, NUP205, PRC1, MCTP1, PHF2, CANX, MDK, S1PR3, CAMTA1, CLDN3, CDC42BPB, PTK2B, AP2A1, HSPA14, RANBP2,
ZNF638, YAP1, CRCP, NT5DC2, DDX3Y, VPS28, ZNF595, CDIPT, DDB2, FLRT1, MTURN, TSC22D3, CHSY1, OGFRL1, PCBP1, POGZ, HSPD1, VWF, CENPO, GABPB1, CNDP2, VPS11, DRAM2, ERH, DNAJA1,
KIF1A, NOP56, ZCCHC14, PTPN3, AGFG1, PYCR2, ETNPPL, CCNB2, BAZ2B, PKP4, CYLD, PHF12, QPRT, PIP4K2C, PLXNB2, FHL1, DERPC, UNKL, ESRRG, MORF4L1, ENSG00000288637, ZFHX3, NMNAT3, PBX2, RAE1,
SEMA6A, POLR1A, HSD17B10, TMTC2, SNTB1, SORL1, SRRD, CLINT1, ENOX2, TEAD1, ZMYM3, MIGA1, CRTC2, HELZ, DYNC1I2, CLASP2, FLII, MDH1, PEG10, KDM2A, UBE2Z, MT-ND3, SF3A1, AMPH, NCOA1,
BRD3, SPECC1, ABCE1, PANK4, OS9, IGF1R, RPN2, HNRNPUL2-BSCL2, DCAF6, JKAMP, TOGARAM1, RAB4B, COG2, IARS1, ATP11C, FBXO11, SLC6A11, GGT1, FSBP, AQR, RCAN2, KPNA4, ABCB6, NUDC, TARBP2,
CSRNP3, TSC1, ZNF106, ABCC5, ANKHD1, G6PD, ENSG00000261832, ITGB4, UCHL3, CDK9, ERBB4, ACAP2, RNF13, SYNE1, SAMD1, SLC25A13, NUP188, ZDHHC22, CCPG1, PYGO2, TTC17, CLTC, RYR2, POMT1, NCKIPSD,
FAM234A, RBPJ, CALCOCO1, ADCY9, SLC26A2, MRPL20, PADI2, ZNF507, CCDC71, VEGFA, HNRNPA1L3, CDC27, RAB3GAP2, GNA14, AZIN2, UNC5B, WDTC1, ANKDD1A, DNAJC6, SATB2, NOP58, KREMEN1, NIPBL, TOM1L1, PPP1R12A,
PUM2, SPRED2, DDX24, SEC23B, TOB2, PDPK1, MYRIP, RNF139, PELP1, DAAM2, GREB1, RHOT1, LNPEP, DYNC1LI1, GBF1, HERC1, ATXN7, KIAA0319L, TBCB, DMXL1, ATP6V1G1, VPS13B, SUCLA2, CERS6, TPX2,
EML5, GTF2E1, SLC39A14, SEMA4D, GPATCH8, PCLO, YWHAB, EGR1, RUSC2, BLOC1S2, MBD6, WASF1, ARL6IP5, ZNRF1, PEX1, EGFR, DDX47, HNRNPH1, ZSWIM8, TMEM200A, UBE2N, UBR2, GNPTAB, DCLRE1B, FBXO38,
PTBP1, TRIP12, CNTN3, NAA30, CDKL5, ENSG00000267748, EIF2A, RBM14, USF1, KLHDC10, SMARCD1, PHIP, TTYH2, RAB3GAP1, RUNDC1, RAI1, TCEA1, ATP1A2, RIF1, UNK, PDPN, MTHFD1, SERBP1, CRIM1, PPP6R3,
GTF2I, GBA2, ENSG00000260729, NDUFB5, PRKCSH, WDR43, DBN1, ELP2, AGAP1, TXNDC15, U2SURP, SIPA1L1, CNP, MRPS15, EP300, DDX6, ACAT2, TTC27, INO80D, POLE3, CEBPA, LRWD1, DOCK7, MATR3, AHDC1,
BBX, ADPGK, RAPGEF2, GGT7, PLEKHA1, MAP7D1, MLLT1, SPOCK1, PCDH8, GLYR1, NREP, SPATA2, NXPE3, ZFR, TBC1D4, HIP1, EYA3, RIOK3, FREM3, MPZL1, PTPRF, TNKS, MACF1, SERPINH1, RIMS2,
PRRC2B, ENSG00000203546, MMAB, GJC1, CELF6, SUSD4, PAN2, CAPN15, SLC9B2, DNAJB2, JUNB, GMPPB, UBE2NL, SPOCK2, SLC38A3, NRN1, SNRNP200, KBTBD8, CBLB, DLG5, SLMAP, CEP20, CAMK2B, TAOK1, TAF2,
ATP2A3, AAR2, COL1A2, VPS13A, TNFRSF21, SMCHD1, ARHGAP21, GMFB, USP37, ENSG00000290318, HEATR5A, RIMS1, SV2B, TPI1, UNC80, SUPT16H, RPS10-NUDT3, CNOT6, NBAS, RNF167, CBX1, WBP1, ANKRD28, SERTAD1, EIF4A3,
TMED4, COL4A5, PHACTR1, AP2B1, NCOA7, MTCL2, DNAJC7, EIF4EBP2, PRPF8, KCTD3, LTN1, PPM1G, IL16, SKIC2, PTBP2, VDAC2, ZNHIT6, NKRF, TTBK1, E2F7, PPFIA2, MIA3, SLC2A3, MARS1, DNAJA3,
ATR, ANO8, RAB33A, DCAF5, BRF1, ZNRF3, KAT8, CTDP1, GSR, AK3, ALG5, ELAPOR2, CTSA, GOLGA7, CSMD1, VIPAS39, HECTD4, NF1, CTPS2, MAPK6, FEZ1, FHL2, ENSG00000261147, NBR1, GPR107,
PYCR3, SCAI, ENSG00000284820, ADGRV1, KIF5C, VWA8, PIP4K2B, KPNA6, PDLIM1, ATG2B, NUDT3, LSR, HEATR5B, PLCB1, PIAS1, CTDSP2, PUF60, SCML2, TRAPPC6A, CC2D1B, MARCKSL1, FBXL4, PXN, ASAP2, CFAP70,
FH, SRGAP3, CHST10, APPBP2, STXBP1, ZBTB47, TRAF6, PEDS1-UBE2V1, SLC38A1, INTS5, NECAB1, XK, BSN, SAMD4A, SIX4, RPS6KA5, DDHD2, WIPF3, SLC12A5, PRDM10, MED10, DDX42, RRAGD, PAFAH1B1, IRF2BP2,
FLRT3, ZZZ3, ACTR1B, SPTB, MOGS, PXDC1, MAP1A, NEK8, OPA1, BMI1, CDH7, SENP2, PPM1D, DLC1, HGS, ENSG00000283761, RANBP3, LTBP1, DLGAP4, SS18, DICER1, GAB2, LNPK, POT1, TACC3,
MICAL3, HMGXB3, C5, ZNF407, CEP170B, CLCN7, HNRNPH2, NOTCH3, RBBP6, POLR1B, PDS5A, ZBTB11, DNAAF9, ENSG00000290230, DTNA, HNRNPA3, APC, MANEAL, NACA, VWC2L, PLPPR4, HDLBP, FMNL2, ENSG00000259522, DENND5A,
PCNT, DBT, UBE2Q1, CBX5, TOMM40, GABBR1, MYO5A, ENSG00000283782, TROAP, ANKS1A, PLP2, MAGI1, CXCL11, CCDC88A, SCAMP3, PNMA2, PLOD1, ZRANB3, VEZT, STIM1, SIKE1, BCAS3, NFX1, PARVA, ADNP2,
CAND1, TSPAN13, PRPF19, TLE3, CBX8, GABRA5, TMEM63B, AHCYL1, ULK1, UBALD1, ENSG00000286235, KBTBD2, SETD5, ZNF592, FMC1-LUC7L2, TPR, CSTF2, SMG8, CCND1, USP45, MLEC, ADAMTSL3, FOXA1, NR2E1, SEMA3F,
GRB10, NCAM1, BAZ2A, KCNMA1, TP53BP1, USP22, PHF14, MADD, GID8, HMGCS1, YWHAH, MOCOS, STIL, SLC30A6, ENSG00000281938, ARFGEF3, SAP30L, NCAPD3, EEIG1, YY1AP1, TXN2, CLPP, ZDHHC20, C18orf32, RBM25,
TM9SF3, ELF2, ATXN2, DDX51, CEMIP2, RSPRY1, FGD4, E2F3, KDSR, LGALS8, CHST2, SLC35E1, MAP2K1, DAG1, C17orf58, STX1A, SERPINA3, CAPRIN1, MICU3, TMEM120A, AMFR, TTC28, ADAR, STIM2, RAP1B,
CRYZL1, ATP6V1G2-DDX39B, PKD1, BAIAP3, NUP133, ACACA, NEXMIF, TYW5, GLI3, GOLGA2, SALL4, CDH1, SIPA1L3, GTF2H5, DPY19L3, TGFBR1, CYP4X1, TMEM101, HIVEP2, SEMA3C, NR2F1, TRA2A, NARS1, FMN2, MICAL2,
GRIA3, ZMIZ1, N4BP2L2, DHX38, FRY, PCDH7, CIART, SLC5A3, SNAP47, KLC2, NELFCD, PDCD6IP, RAC1, COQ6, REV3L, MAP2, PCDH9, FBXO46, GMNN, BLTP3A, RYR3, CNTNAP2, PLPPR2, MDM4, LIMK1,
CDYL2, ALDH2, ARL3, AKT1, VEZF1, PLXNA1, EMC1, DCHS1, SHB, KDM6A, CRYL1, RFX7, NBEAL1, HRH2, MOB3A, TBC1D13, RNF169, MCOLN2, ANXA5, RSF1, CELSR2, RAB39B, KIF21A, PTPN13, CELF1,
DEPDC5, RGS12, ARHGEF12, ARFGAP3, FBXL18, CENPT, CMTM6, NUP153, GOT2, RPL17-C18orf32, SDC3, MAZ, PARP3, GNAZ, PIK3R1, SYT14, VPS39, MRPL9, TBC1D1, ENSG00000267561, SCCPDH, CADPS2, PSMA3, NEUROD6, TARS1,
CHD6, UBE2T, ZFAND6, MYH9, CDK13, HIPK1, ETFDH, MED13L, ABHD2, SRSF10, TRIM33, DUSP16, PLEKHM2, USP36, KANSL3, TRPS1, CENPI, TMEM50A, SEC14L2, CRYM, PKM, SAMD4B, UBE4A, MKLN1, FUT8,
KAT2B, ALDOA, SMAD5, DCUN1D4, TXNDC16, GNB2, TUG1, ENY2, ARPP19, FOXF2, ACSL6, ROMO1, CBFA2T3, FLOT1, ZNF827, ATE1, NAPEPLD, GRAMD1B, GOLGA5, USP7, ITM2C, DYRK2, PAQR8, ARFGAP2, NEDD8,
SMG7, INTS2, KALRN, COPB2, MKKS, ENSG00000285245, SURF4, BUB3, CPEB2, LMO4, COG5, ANK1, NSDHL, PPA2, ME1, ENSG00000259529, CNOT6L, NPEPPS, KCND3, WIPF2, ETF1, ROCK2, ENSG00000284946, ADRA2A, ABCB8,
UBR3, MCMBP, COQ10A, RAD54B, ENSG00000255339, BCL2L13, ZNF462, LMNB1, APBA2, DYNLL1, RALB, KIF5A, CAPZA1, CPSF1, TMEM209, KCNH7, FNDC9, LRP1, BACE1, TRRAP, MBNL2, TUBA1B, ZNF148, KIDINS220, PRKAG2,
LRRTM1, FGF1, JAK1, TNRC6B, CHEK1, HSPBP1, GSTP1, EEF2, EML3, RPL27, PPP2R5A, GOLGB1, FSD1, ABL2, XRN1, VPS37C, RPRD2, PTPN4, TBL1XR1, MTSS2, SPG11, PPP1R16B, PSD, SLC39A4, BRD2,
RANBP6, SLC22A15, IQGAP1, MAPK1, CLCA2, TMEM63A, BRK1, ARRDC1, DDX39B, DCP1A, ENSG00000287694, HMBOX1, BLTP1, GCN1, POM121C, LAMA4, LTB4R, CAPN7, CWC22, PPM1E, SRRT, GRIN2B, NDUFB8, MT-CO1, ZSWIM6,
PLEC, CCT6A, FBXW11, ACSL3, RAB7A, PSMC4, TRIP4, VPS45, DELE1, PCCB, FANCI, NACAD, GSN, GNB1, TMOD2, CIC, EHD2, ELOA, ENSG00000285708, TMUB2, CCDC6, ADGRB3, FBXW2, PRAG1, DHX30,
ARHGAP1, FOXO3B, PPM1J, ATP1A1, ACO2, AGO2, PAPOLA, TSPAN7, RAB1A, SLC35H1, UBQLN2, TRAK2, MRPL12, PSEN1, KLHDC3, ZNF317, TDRKH, AKAP11, RAB8A, RTN4RL1, DPYSL2, CEP126, RPS6KB2, UQCRFS1, CDK17,
SORBS1, CARM1, FBXO34, UBE3B, GTF2H2C, ARFGEF2, TPBG, PRKCA, RALGPS2, ATP2A2, CIPC, RC3H2, TMEM131, PTGFRN, DOLPP1, SLC35A4, UBE2J1, GRHL2, CASTOR2, PTPN6, STAU1, NOLC1, TM6SF1, CNR1, GRM5,
DCAF1, NUMA1, AGRN, GOLM1, MIA-RAB4B, AHSA1, SHISA5, VLDLR, SLAIN2, ADD1, LONRF2, PTPRZ1, PLXNA4, UBE2V1, ZZEF1, AP2A2, LUC7L3, GSTZ1, FBXO31, HERC2, MTMR4, TXNL1, R3HDM1, LATS1, CCT4,
SPTAN1, BPTF, SLC7A8, USP6NL, SFI1, ARHGAP35, FAM3A, MYORG, CTNNB1, ASCC3, DENR, SLC6A12, SLC25A22, ENSG00000273259, CHTF8, AP4E1, CSMD3, AMOTL2, ENSG00000288698, CPSF2, STX16, GBA1, MEF2A, DYNC1LI2, ARRDC3,
VARS1, UBE2D1, UBE2E2, DACT3, MEIS1, NCOR1, GLS, RRM2B, EIF4G2, PTK2, NOL8, UVRAG, KANSL1, PRKCB, RIMS3, SMARCD2, SEC16A, MID2, RBM12, RALGDS, IPO5, HIPK3, BCL9L, HERC4, TOM1L2,
ABCG4, NCBP3, SRD5A3, LONRF1, EXOSC4, FOXP1, FKBP8, THSD4, NME6, TMEM245, APPL1, ANKRD52, LTV1, DCAF4L1, ADGRL4, ST18, TIPARP, HS2ST1, ENSG00000285868, ZNF207, GPR137B, RRBP1, ELAPOR1, HDGFL3, ABCA2,
C4A, NID1, GAN, MAOA, PSMD5, NR2C1, GUCY1B1, ARL8A, ASPM, SIK3, KPNA1, RIC8A, SUPT7L, AFF3, ADNP, ECPAS, TMEM14A, ALDH1L1, POU2F1, NCOA6, TRIM37, CKB, PRKDC, SYT16, PHF8,
CHD8, H3C14, WDR89, EXTL3, GOSR1, ITGAV, SNX2, LARP4, MPLKIP, GNL1, TNPO1, TTC21B, DLG2, ALG2, HECW2, STC2, RDH10, SPTBN1, ELAVL3, VPS16, TSC2, DVL3, FBXO30, PATZ1, ABCC8,
ENSG00000267261, SAP18, IGFBP4, KIFC1, MEIOB, TUSC1, WWC1, AMMECR1L, RAD50, FNBP1L, HYCC2, PRUNE2, TNPO3, TMEM33, GART, MGAT5

Targets supported by HITS-CLIP, PAR-CLIP (101):
AFF4, AGO1, AGPAT1, AKAP13, AP3B1, ARID1A, ASAP1, BCLAF1, BCORL1, BRD4, BTBD7, BTG2, CCT3, CDK12, CHD9, CNOT1, CNOT2, CPSF6, CRY2, CYFIP2, DERL1, DYRK1A, EIF4G1, ELF1, FLOT2,
FN3KRP, FRYL, GPBP1L1, GPHN, GSPT1, GUCD1, HACD2, HK1, IPO9, IRF2BPL, ITPR1, KDM5C, KMT2A, KMT2C, LOC112694756, LRRC41, MAP4, MED14, MON1B, MON2, MT-ATP6, MT-ND4, MT-ND5, MXI1, MYC,
NCOA3, NPLOC4, NR1D2, NSD1, NUP210, OAS3, PCNX1, PICALM, PLEKHA2, PLPP1, POLE, PPP2R1A, PRRC2C, PTBP3, RASA1, RBM27, RHOA, RREB1, RRP7A, SBNO1, SLC4A7, SMARCA2, SMARCC1, SMARCC2, SMG1,
SP4, SRRM2, SSH2, STIP1, SYNCRIP, TAB3, TMCC1, TNPO2, TNS1, TP53INP1, TRAFD1, TRIM2, TRPM7, UBN2, WASF2, WEE1, WNK1, YIPF5, YLPM1, YTHDF3, ZBED6, ZBTB40, ZBTB41, ZC3H14, ZFP36L2,
ZNF609

Targets supported by PAR-CLIP (295):
DNAL1, MCPH1, SHARPIN, TRAF4, NAT1, SHMT2, EPHA4, MBD4, REL, NIM1K, GSPT2, LAPTM5, ELAVL2, SCARB1, HIST1H3B, ZNF652, POU2F2, TNRC6A, SH3PXD2A, KLHL8, KCTD5, ORAI3, RSBN1L, ITPRIPL1, CALM1,
FBXW7, ZNF710, RBM47, CDC42EP3, GBE1, ATG14, TPD52, KLHL28, ABCF1, ZP4, SLC35A3, PIK3AP1, CLCF1, HEATR1, NGLY1, TMEM258, PRDM15, ZNF570, TMEM170A, SLC68A1, ZNF680, CCNI, FUT4, IER3, FBXO28,
FNDC3B, UHMK1, GOSR2, ZFP36, WDR1, DBNL, THAP1, CLK3, IFRD1, NXF1, XRCC5, ZNF267, BBS10, STX12, EIF3B, ASXL1, NFKBIZ, CCDC171, MBD3, SERTAD2, TCF3, SYNGR2, TMEM107, SSH1, RMND5A,
HIC1, ARHGAP32, ZMYND8, EAF1, SACS, USP9X, DUSP4, ARL2BP, SMAD3, SUPT6H, RCAN3, PPP5C, RLIM, SEC24A, SRP68, ZKSCAN1, CORO1A, RORA, FOXP2, CRTAP, SAMD8, ARID5B, RBM3, SNX19, DCTN1,
KLHL14, NOL4L, ZNF44, NCOA2, RNF38, PFN1, PRR12, FLNA, STK35, KIAA0040, XIAP, YARS1, LIN28B, CIROZ, MAPKBP1, RO60, STT3A, ATG5, ZNF91, SPRYD3, FOXN2, TOB1, GRB2, CDS2, ANKRD33B,
KDELR2, ACTL6A, LRP2, MBD5, TMEM167B, UBE2D3, MARK2, ACD, GNG5, MXD1, RBM26, RFTN2, TRIM28, TMPRSS3, IRAK1, CD22, F8, COMMD5, PSME3, MED15, IRF4, CNOT9, HSPA1B, PSMD2, TNKS2,
PRKAB2, PHF20L1, PNPLA4, CTDSPL2, HERPUD1, ADSS2, LMLN, SMG5, INSIG1, PDE2A, ZBTB20, BMP7, PHF3, RCOR1, EIF4A1, LRIF1, KRAS, RYK, DESI1, POLR2J2, SBNO2, ARHGEF39, SNRPB2, AFF1, CLYBL,
DNMT1, FUBP1, RIDA, ZFAND3, GNG2, PARN, SNN, CRK, PTPN23, COPS2, TXLNA, EDEM1, ITCH, ORC2, DNHD1, HLA-F, PABPN1, ZNF121, OAS2, PARP16, PRDM1, CKAP2L, GRK3, NIN, NUP155,
IMMT, DCUN1D3, H4C3, TOR2A, GRAMD1A, NFYC, SEC24B, ANKRD53, ATF2, SOCS6, H2AC11, RPS6KA2, MYD88, N4BP1, VCL, SSC4D, OARD1, ISG20L2, AKIRIN1, RABL3, SRP54, CCR7, PBX3, GTF2A1, CAMSAP2,
CD84, NAA15, CDC50A, MAML1, EPS15L1, SMIM12, MTCH1, MBNL1, MED1, HLA-A, SOX9, RBAK, TBCK, BLVRB, BEND3, ARSB, CCNE2, SPRED1, ZNF576, ZNF644, USP31, KIF1C, ATP5F1A, DUSP2, SEH1L,
INIP, AREL1, ZNF480, HAPSTR1, EIF4E2, MVP, EXOC8, B4GALT3, RBM42, TJAP1, AZIN1, CBY1, NRBP1, DNMBP, HLA-E, FBXL20, TCF19, RNF4, ZNF706, FSD1L, CYRIB, PUM1, SP140L, CUX1, BRAF,
RB1, CCDC47, MDFIC, TENT5C, LSM1, ATF7, TFRC, SF3B3, NUP93, SLAMF1, ZNF708, PRMT6, CROT, NMT1, YIPF6, JMJD1C, SRSF2, PSMB3, NUP58, PPP1R8

Targets supported by qCLASH (2):
TRAPPC14 LSM12
